# PMC9446234-DataSheet 2.docx-0-IRF2 IRF2

Organism: Homo sapiens
Source: Enrichr library Rummagene transcription factors
Set type: gene sets mined from supplementary tables of open-access papers
Resource: https://rummagene.com/

Genes (47):
- AFDN (afadin, adherens junction formation factor)
- BORCS8-MEF2B (BORCS8-MEF2B readthrough)
- JAK1 (Janus kinase 1)
- JAK2 (Janus kinase 2)
- JAK3 (Janus kinase 3)
- JARID2 (jumonji and AT-rich interaction domain containing 2)
- JUN (Jun proto-oncogene, AP-1 transcription factor subunit)
- KDM5A (lysine demethylase 5A)
- KDM6A (lysine demethylase 6A)
- KDR (kinase insert domain receptor)
- KEAP1 (kelch like ECH associated protein 1)
- KIF1B (kinesin family member 1B)
- KIF5B (kinesin family member 5B)
- KIT (KIT proto-oncogene, receptor tyrosine kinase)
- KITLG (KIT ligand)
- KMT2A (lysine methyltransferase 2A)
- KMT2B (lysine methyltransferase 2B)
- KMT2C (lysine methyltransferase 2C)
- KMT2D (lysine methyltransferase 2D)
- KRAS (KRas proto-oncogene, GTPase)
- LHCGR (luteinizing hormone/choriogonadotropin receptor)
- LMO1 (LIM domain only 1)
- LRP1B (LDL receptor related protein 1B)
- LYN (LYN proto-oncogene, Src family tyrosine kinase)
- LZTR1 (leucine zipper like post translational regulator 1)
- MAP2K1 (mitogen-activated protein kinase kinase 1)
- MAP2K2 (mitogen-activated protein kinase kinase 2)
- MAP2K4 (mitogen-activated protein kinase kinase 4)
- MAP3K1 (mitogen-activated protein kinase kinase kinase 1)
- MAP3K4 (mitogen-activated protein kinase kinase kinase 4)
- MAP4K3 (mitogen-activated protein kinase kinase kinase kinase 3)
- MAX (MYC associated transcriptional regulator X)
- MCL1 (MCL1 apoptosis regulator, BCL2 family member)
- MDM2 (MDM2 proto-oncogene)
- MDM4 (MDM4 regulator of p53)
- MECOM (MDS1 and EVI1 complex locus)
- MED12 (mediator complex subunit 12)
- MEF2B (myocyte enhancer factor 2B)
- MEN1 (menin 1)
- MET (MET proto-oncogene, receptor tyrosine kinase)
- MGMT (O-6-methylguanine-DNA methyltransferase)
- MITF (melanocyte inducing transcription factor)
- MLH1 (mutL homolog 1)
- MLH3 (mutL homolog 3)
- MLLT1 (MLLT1 super elongation complex subunit)
- MLLT3 (MLLT3 super elongation complex subunit)
- MPL (MPL proto-oncogene, thrombopoietin receptor)

Study: PMC9446234
